Organism: Homo sapiens
Source: Harmonizome dataset HMDB Metabolites of Enzymes
Set type: metabolite
Association: protein-metabolite associations by manual literature curation
Measurement: association by literature curation

Genes (34):
- APOA1 (apolipoprotein A1)
- APOA4 (apolipoprotein A4)
- APOA5 (apolipoprotein A5)
- APOB (apolipoprotein B)
- APOC3 (apolipoprotein C3)
- APOE (apolipoprotein E)
- CD36 (CD36 molecule (CD36 blood group))
- CEL (carboxyl ester lipase)
- CES1 (carboxylesterase 1)
- CETP (cholesteryl ester transfer protein)
- CPT1A (carnitine palmitoyltransferase 1A)
- CPT1B (carnitine palmitoyltransferase 1B)
- CPT2 (carnitine palmitoyltransferase 2)
- DGAT1 (diacylglycerol O-acyltransferase 1)
- DGAT2 (diacylglycerol O-acyltransferase 2)
- LIPA (lipase A, lysosomal acid type)
- LIPC (lipase C, hepatic type)
- LIPE (lipase E, hormone sensitive type)
- LIPF (lipase F, gastric type)
- LIPG (lipase G, endothelial type)
- LPL (lipoprotein lipase)
- MGLL (monoglyceride lipase)
- MOGAT1 (monoacylglycerol O-acyltransferase 1)
- MOGAT2 (monoacylglycerol O-acyltransferase 2)
- MOGAT3 (monoacylglycerol O-acyltransferase 3)
- MTTP (microsomal triglyceride transfer protein)
- P4HB (prolyl 4-hydroxylase subunit beta)
- PLB1 (phospholipase B1)
- PNLIP (pancreatic lipase)
- PNLIPRP1 (pancreatic lipase related protein 1)
- PNLIPRP2 (pancreatic lipase related protein 2 (gene/pseudogene))
- PNPLA3 (patatin like domain 3, 1-acylglycerol-3-phosphate O-acyltransferase)
- PNPLA4 (patatin like domain 4, phospholipase and triacylglycerol lipase)
- SLC27A1 (solute carrier family 27 member 1)

Set: TG(20:1(11Z)/20:0/20:5(5Z,8Z,11Z,14Z,17Z))
Link: http://www.hmdb.ca/metabolites/HMDB50391
